# protein folding

Organism: Xenopus laevis
Source: Gene Ontology annotations
Aspect: biological process
Evidence codes: IEA electronic annotation; ISS sequence or structural similarity

The process of assisting in the covalent and noncovalent assembly of single chain polypeptides or multisubunit complexes into the correct tertiary structure.

Genes annotated directly (1):
- dnajb14.S (DnaJ heat shock protein family (Hsp40) member B14 S homeolog): acts upstream of or within, ISS

Genes annotated directly: acts upstream of or within, IEA (87):
- calr.L (calreticulin homeolog L)
- calr.S (calreticulin homeolog S)
- calr3.L (calreticulin 3 L homeolog)
- canx.L (calnexin L homeolog)
- canx.S (calnexin S homeolog)
- cct2.L (chaperonin containing TCP1 subunit 2 L homeolog)
- cct2.S (chaperonin containing TCP1 subunit 2 S homeolog)
- cct3.S (chaperonin containing TCP1 subunit 3 S homeolog)
- cct4.L (chaperonin containing TCP1 subunit 4 L homeolog)
- cct4.S (chaperonin containing TCP1 subunit 4 S homeolog)
- cct5.S (chaperonin containing TCP1 subunit 5 S homeolog)
- cct6a.L (chaperonin containing TCP1 subunit 6A L homeolog)
- cct6a.S (chaperonin containing TCP1 subunit 6A S homeolog)
- cct7.L (chaperonin containing TCP1 subunit 7 L homeolog)
- cct7.S (chaperonin containing TCP1 subunit 7 S homeolog)
- cct8.L (chaperonin containing TCP1 subunit 8 L homeolog)
- cct8.S (chaperonin containing TCP1 subunit 8 S homeolog)
- cdc37.S (cell division cycle 37 S homeolog)
- clgn.L (calmegin L homeolog)
- clgn.S (calmegin S homeolog)
- clpx.L (caseinolytic mitochondrial matrix peptidase chaperone subunit X L homeolog)
- clpx.S (caseinolytic mitochondrial matrix peptidase chaperone subunit X S homeolog)
- cwc27.S (CWC27 spliceosome-associated protein S homeolog)
- dnaja1.L (DnaJ heat shock protein family (Hsp40) member A1 L homeolog)
- dnaja1.S (DnaJ heat shock protein family (Hsp40) member A1 S homeolog)
- dnaja2.L (DnaJ heat shock protein family (Hsp40) member A2 L homeolog)
- dnaja2.S (DnaJ heat shock protein family (Hsp40) member A2 S homeolog)
- dnaja3.L (DnaJ heat shock protein family (Hsp40) member A3 L homeolog)
- dnaja3.S (DnaJ heat shock protein family (Hsp40) member A3 S homeolog)
- dnaja4.2.S (DnaJ (Hsp40) homolog, subfamily A, member 4, gene 2 S homeolog)
- dnaja4.L (DnaJ heat shock protein family (Hsp40) member A4 gene 1 L homeolog)
- dnajb1.L (DnaJ heat shock protein family (Hsp40) member B1 L homeolog)
- dnajb11.L (DnaJ heat shock protein family (Hsp40) member B11 L homeolog)
- dnajb11.S (DnaJ heat shock protein family (Hsp40) member B11 S homeolog)
- dnajb13.S (DnaJ heat shock protein family (Hsp40) member B13 S homeolog)
- dnajb4.L (DnaJ heat shock protein family (Hsp40) member B4 L homeolog)
- dnajb4.S (DnaJ heat shock protein family (Hsp40) member B4 S homeolog)
- dnajb5.L (DnaJ heat shock protein family (Hsp40) member B5 L homeolog)
- dnajb5.S (DnaJ heat shock protein family (Hsp40) member B5 S homeolog)
- dnajc25.S (DnaJ heat shock protein family (Hsp40) member C25 S homeolog)
- grpel1.L (GrpE-like 1, mitochondrial L homeolog)
- grpel2.L (GrpE like 2, mitochondrial L homeolog)
- grpel2.S (GrpE like 2, mitochondrial S homeolog)
- hsp90aa1.L (heat shock protein 90kDa alpha family class A member 1 L homeolog)
- hsp90ab1.S (heat shock protein 90kDa alpha family class B member 1 S homeolog)
- hsp90b1.L (heat shock protein 90kDa beta family member 1 L homeolog)
- hsp90b1.S (heat shock protein 90kDa beta family member 1 S homeolog)
- hspa9.L (heat shock protein family A (Hsp70) member 9 L homeolog)
- hspa9.S (heat shock protein family A (Hsp70) member 9 S homeolog)
- hspd1.L (heat shock protein family D (Hsp60) member 1 L homeolog)
- hspd1.S (heat shock protein family D (Hsp60) member 1 S homeolog)
- hspe1.L (heat shock protein family E (Hsp10) member 1 L homeolog)
- hspe1.S (heat shock protein family E (Hsp10) member 1 S homeolog)
- mesd.L (mesoderm development LRP chaperone L homeolog)
- mesd.S (mesoderm development LRP chaperone S homeolog)
- mkks.L (MKKS centrosomal shuttling protein L homeolog)
- nktr.L (natural killer cell triggering receptor L homeolog)
- nktr.S (natural killer cell triggering receptor S homeolog)
- pdrg1.S (p53 and DNA damage regulated 1 S homeolog)
- pfdn1.L (prefoldin subunit 1 L homeolog)
- pfdn1.S (prefoldin subunit 1 S homeolog)
- pfdn4.L (prefoldin subunit 4 L homeolog)
- pfdn4.S (prefoldin subunit 4 S homeolog)
- pfdn5.L (prefoldin subunit 5 L homeolog)
- pfdn5.S (prefoldin subunit 5 S homeolog)
- pfdn6.L (prefoldin subunit 6 L homeolog)
- pfdn6.S (prefoldin subunit 6 S homeolog)
- ppia.L (peptidylprolyl isomerase A (cyclophilin A) L homeolog)
- ppia.S (peptidylprolyl isomerase A (cyclophilin A) S homeolog)
- ppib.L (peptidylprolyl isomerase B L homeolog)
- ppib.S (peptidylprolyl isomerase B S homeolog)
- ppic.L (peptidylprolyl isomerase C (cyclophilin C) L homeolog)
- ppie.L (peptidylprolyl isomerase E (cyclophilin E) L homeolog)
- ppif.L (peptidylprolyl isomerase F L homeolog)
- ppig.L (peptidylprolyl isomerase G (cyclophilin G) L homeolog)
- ppig.S (peptidylprolyl isomerase G (cyclophilin G) S homeolog)
- ppih.L (peptidylprolyl isomerase H L homeolog)
- ppil1.L (peptidylprolyl isomerase like 1 L homeolog)
- ppil2.S (peptidylprolyl isomerase like 2 S homeolog)
- ppil3.S (peptidylprolyl isomerase like 3 S homeolog)
- tbcd.L (tubulin folding cofactor D L homeolog)
- tcp1.L (t-complex 1 L homeolog)
- tcp1.S (t-complex 1 S homeolog)
- trap1.L (TNF receptor-associated protein 1 L homeolog)
- trap1.S (TNF receptor-associated protein 1 S homeolog)
- vbp1.L (von Hippel-Lindau binding protein 1 L homeolog)
- vbp1.S (von Hippel-Lindau binding protein 1 S homeolog)

Further genes annotated to more specific terms (7):
dnajc10.L dnajc10.S dnajc2.L dnajc2.S ero1a.L selenof.L selenof.S

Identifier: GO:0006457
Parent terms: is a cellular process; part of protein maturation
Child terms with annotated genes: 'de novo' protein folding (4); protein folding in endoplasmic reticulum (3); protein refolding (2)
